exit from mitosis (GO:0010458)
Danio rerio, FishEnrichr library GO Biological Process GeneRIF Predicted zscore

Set type: genes predicted for the term from their co-expression with genes already linked to it

Genes (83):
- prmt6 (protein arginine methyltransferase 6)
- sox19b (SRY-box transcription factor 19b)
- dld (deltaD)
- hells (helicase, lymphoid specific)
- ncln (nicalin)
- smo (smoothened, frizzled class receptor)
- plk1 (polo-like kinase 1 (Drosophila))
- tnpo2a (transportin 2a)
- utp25 (UTP25 small subunit processor component)
- sae1 (SUMO1 activating enzyme subunit 1)
- rad21a (RAD21 cohesin complex component a)
- igf2bp1 (insulin like growth factor 2 mRNA binding protein 1)
- cyp11a1.1 (cytochrome P450 family 11 subfamily A member 1, tandem duplicate 1)
- fgfr1a (fibroblast growth factor receptor 1a)
- hcfc1a (host cell factor C1a)
- top2a (DNA topoisomerase II alpha)
- dcaf7 (ddb1 and cul4 associated factor 7)
- ncaph (non-SMC condensin I complex, subunit H)
- mid1ip1l (MID1 interacting protein 1, like)
- greb1 (growth regulating estrogen receptor binding 1)
- ror2 (receptor tyrosine kinase-like orphan receptor 2)
- dtl (denticleless E3 ubiquitin protein ligase adapter)
- pard6gb (par-6 family cell polarity regulator gamma b)
- dnaaf4 (dynein axonemal assembly factor 4)
- smarca4a (SWI/SNF related BAF chromatin remodeling complex subunit ATPase 4a)
- jmjd6 (jumonji domain containing 6, arginine demethylase and lysine hydroxylase)
- arf1 (ARF GTPase 1)
- micall2a (mical-like 2a)
- cad (carbamoyl-phosphate synthetase 2, aspartate transcarbamylase, and dihydroorotase)
- hmmr (hyaluronan mediated motility receptor)
- six3b (SIX homeobox 3b)
- brca2 (BRCA2 DNA repair associated)
- racgap1 (Rac GTPase activating protein 1)
- vsx2 (visual system homeobox 2)
- lmo7b (LIM domain 7b)
- akt2 (AKT serine/threonine kinase 2)
- neurog1 (neurogenin 1)
- pcna (proliferating cell nuclear antigen)
- ahctf1 (AT-hook containing transcription factor 1)
- ca15b (carbonic anhydrase 15b)
- rarab (retinoic acid receptor, alpha b)
- gspt1l (G1 to S phase transition 1, like)
- cemip2 (cell migration inducing hyaluronidase 2)
- sass6 (SAS-6 centriolar assembly protein)
- lamb1a (laminin subunit beta 1a)
- isl2a (ISL LIM homeobox 2a)
- rbpja (recombination signal binding protein for immunoglobulin kappa J region a)
- ncapd2 (non-SMC condensin I complex, subunit D2)
- aspm (assembly factor for spindle microtubules)
- ctnna1 (catenin alpha 1)
- buc (bucky ball)
- micall2b (mical-like 2b)
- lama1 (laminin subunit alpha 1)
- cdkn1ca (cyclin dependent kinase inhibitor 1Ca)
- yap1 (Yes1 associated transcriptional regulator)
- mylipa (myosin regulatory light chain interacting protein a)
- aurka (aurora kinase A)
- ruvbl2 (RuvB-like AAA ATPase 2)
- sox11b (SRY-box transcription factor 11b)
- esco2 (establishment of sister chromatid cohesion N-acetyltransferase 2)
- wee1 (WEE1 G2 checkpoint kinase)
- kif11 (kinesin family member 11)
- nucleolin (nucleolin multifunctional protein)
- llgl1 (LLGL scribble cell polarity complex component 1)
- cdk1 (cyclin dependent kinase 1)
- ttk (ttk protein kinase)
- gbx2 (gastrulation brain homeobox 2)
- selenoh (selenoprotein H)
- odad3 (outer dynein arm docking complex subunit 3)
- slc2a10 (solute carrier family 2 member 10)
- scrib (scribble planar cell polarity protein)
- ewsr1a (EWS RNA binding protein 1a)
- anln (anillin, actin binding protein)
- vangl2 (VANGL planar cell polarity protein 2)
- aurkb (aurora kinase B)
- cdk2 (cyclin dependent kinase 2)
- dnmt1 (DNA methyltransferase 1)
- pak4 (p21 protein (Cdc42/Rac)-activated kinase 4)
- prpf8 (pre-mRNA processing factor 8)
- ajuba (ajuba LIM protein)
- otx2b (orthodenticle homeobox 2b)
- ssrp1a (structure specific recognition protein 1a)
- nusap1 (nucleolar and spindle associated protein 1)
